Increased Nucleated Erythrocyte Cell Number MP:0009395
Mus musculus, Enrichr library MGI Mammalian Phenotype Level 4 2024

Set type: genes associated with a phenotype
Resource: http://www.informatics.jax.org/

Genes (43):
- Dph1 (diphthamide biosynthesis 1)
- Igf2r (insulin-like growth factor 2 receptor)
- Slc20a1 (solute carrier family 20, member 1)
- Slc7a1 (solute carrier family 7 (cationic amino acid transporter, y+ system), member 1)
- Ifng (interferon gamma)
- Tmcc2 (transmembrane and coiled-coil domains 2)
- Sptb (spectrin beta, erythrocytic)
- Pknox1 (Pbx/knotted 1 homeobox)
- Pdgfrb (platelet derived growth factor receptor, beta polypeptide)
- Dnase2a (deoxyribonuclease II alpha)
- Slc4a1 (solute carrier family 4 (anion exchanger), member 1)
- Dhfr (dihydrofolate reductase)
- Socs3 (suppressor of cytokine signaling 3)
- Capns1 (calpain, small subunit 1)
- Il6st (interleukin 6 signal transducer)
- Sin3b (transcriptional regulator, SIN3B (yeast))
- Zfp36l2 (zinc finger protein 36, C3H type-like 2)
- Plvap (plasmalemma vesicle associated protein)
- Jun (Jun proto-oncogene, AP-1 transcription factor subunit)
- Lig1 (ligase I, DNA, ATP-dependent)
- Ncor1 (nuclear receptor co-repressor 1)
- Pklr (pyruvate kinase liver and red blood cell)
- Chordc1 (cysteine and histidine rich domain containing 1)
- Spta1 (spectrin alpha, erythrocytic 1)
- Rb1 (RB transcriptional corepressor 1)
- Hbb (hemoglobin beta chain complex)
- Ufl1 (UFM1 specific ligase 1)
- Ccbe1 (collagen and calcium binding EGF domains 1)
- Kat6a (K(lysine) acetyltransferase 6A)
- Myb (Myb proto-oncogene, transcription factor)
- Nfe2l1 (nuclear factor, erythroid derived 2,-like 1)
- Tmod3 (tropomodulin 3)
- Ikzf1 (IKAROS family zinc finger 1)
- Cdk5rap3 (CDK5 regulatory subunit associated protein 3)
- Klf1 (Kruppel-like transcription factor 1 (erythroid))
- Slc4a4 (solute carrier family 4 (anion exchanger), member 4)
- E2f4 (E2F transcription factor 4)
- Ank1 (ankyrin 1, erythroid)
- Runx2 (runt related transcription factor 2)
- Klf2 (Kruppel-like transcription factor 2 (lung))
- Runx1 (runt related transcription factor 1)
- Fermt3 (fermitin family member 3)
- Med1 (mediator complex subunit 1)
